Pathway: altered phosphatidylinositol 3-kinase-Akt signaling pathway
Species: Rattus norvegicus
Database: Rat Genome Database Pathway Ontology annotations
Description: A phosphatidylinositol 3-kinase-Akt signaling pathway that deviates from what its normal course should be. Altered phosphatidylinositol 3-kinase-Akt signaling pathway has been implicated in several forms of cancer. The components of the pathway are attractive targets for the development of therapeutics.
Identifier: PW:0000622
Parent terms: is a phosphatidylinositol 3-kinase-Akt signaling pathway; is a altered phosphatidylinositol 3-kinase class I signaling pathway; is a altered serine/threonine-specific kinase mediated signaling pathway
Evidence codes: ISO sequence orthology

Genes annotated directly (5):
- Akt1 (AKT serine/threonine kinase 1): ISO PMID:18955974; ISO PMID:21277552
- Pik3ca (phosphatidylinositol-4,5-bisphosphate 3-kinase, catalytic subunit alpha): ISO PMID:18955974; ISO PMID:19078924; ISO PMID:20951313; 1 more
- Pten (phosphatase and tensin homolog): ISO PMID:18008377; ISO PMID:18955974; ISO PMID:19078924; 2 more
- Akt3 (AKT serine/threonine kinase 3): ISO PMID:18955974
- Akt2 (AKT serine/threonine kinase 2): ISO PMID:15166380; ISO PMID:18955974; ISO PMID:19506583
